Disease: congenital leptin deficiency
Species: Rattus norvegicus
Database: Alliance of Genome Resources disease annotations
Description: A syndrome characterized by severe early-onset obesity, hyperphagia, hypogonadotropic hypogonadism, and neuroendocrine and metabolic dysfunction that has material basis in homozygous or compound heterozygous mutation in LEP on chromosome 7q32.1.
Identifier: DOID:0111334
Synonyms: LEPD; leptin deficiency; leptin deficiency or dysfunction; leptin dysfunction; nonsyndromic morbid obesity 1; obesity due to congenital leptin deficiency
Parent terms: is a autosomal recessive disease; is a physical disorder; is a morbid obesity; is a syndrome; is a inherited metabolic disorder
Evidence codes: IEA electronic annotation

Associated genes (1):
- Lep (leptin): implicated via orthology, IEA based on LEP (Hsa)
